# PMC3728595-srep02327-s1.pdf-18-KDM2B KDM2B

Organism: Homo sapiens
Source: Enrichr library Rummagene transcription factors
Set type: gene sets mined from supplementary tables of open-access papers
Resource: https://rummagene.com/

Genes (73):
- ABCB4 (ATP binding cassette subfamily B member 4)
- ACSS1 (acyl-CoA synthetase short chain family member 1)
- AGA (aspartylglucosaminidase)
- ARGLU1 (arginine and glutamate rich 1)
- B4GALT4 (beta-1,4-galactosyltransferase 4)
- CCDC88B (coiled-coil and HOOK domain protein 88B)
- CCDC93 (CCC complex scaffolding subunit CCDC93)
- CDK13 (cyclin dependent kinase 13)
- COPS2 (COP9 signalosome subunit 2)
- CR2 (complement C3d receptor 2)
- CROCC (ciliary rootlet coiled-coil, rootletin)
- CYP51A1 (cytochrome P450 family 51 subfamily A member 1)
- DCK (deoxycytidine kinase)
- ELMO1 (engulfment and cell motility 1)
- EMC7 (ER membrane protein complex subunit 7)
- EPAS1 (endothelial PAS domain protein 1)
- ERP29 (endoplasmic reticulum protein 29)
- ERP44 (endoplasmic reticulum protein 44)
- FCGRT (Fc gamma receptor and transporter)
- FGD3 (FYVE, RhoGEF and PH domain containing 3)
- FOXJ3 (forkhead box J3)
- FUT8 (fucosyltransferase 8)
- GIT2 (GIT ArfGAP 2)
- HHEX (hematopoietically expressed homeobox)
- HSF4 (heat shock transcription factor 4)
- IFNAR1 (interferon alpha and beta receptor subunit 1)
- IGLL1 (immunoglobulin lambda like polypeptide 1)
- IGLL5 (immunoglobulin lambda like polypeptide 5)
- JUP (junction plakoglobin)
- KTI12 (KTI12 chromatin associated homolog)
- LARGE2 (LARGE xylosyl- and glucuronyltransferase 2)
- LDB1 (LIM domain binding 1)
- LHFPL2 (LHFPL tetraspan subfamily member 2)
- LPCAT4 (lysophosphatidylcholine acyltransferase 4)
- LYN (LYN proto-oncogene, Src family tyrosine kinase)
- MAP2K6 (mitogen-activated protein kinase kinase 6)
- MCUR1 (mitochondrial calcium uniporter regulator 1)
- NAT10 (N-acetyltransferase 10)
- NEK2 (NIMA related kinase 2)
- PDIA6 (protein disulfide isomerase family A member 6)
- PIK3AP1 (phosphoinositide-3-kinase adaptor protein 1)
- PIK3CG (phosphatidylinositol-4,5-bisphosphate 3-kinase catalytic subunit gamma)
- PKD1 (polycystin 1, transient receptor potential channel interacting)
- PLEC (plectin)
- PLEKHO1 (pleckstrin homology domain containing O1)
- PSMB1 (proteasome 20S subunit beta 1)
- PSMC2 (proteasome 26S subunit, ATPase 2)
- RGCC (regulator of cell cycle)
- RINL (Ras and Rab interactor like)
- RUFY1 (RUN and FYVE domain containing 1)
- SLC17A9 (solute carrier family 17 member 9)
- SLC35B1 (solute carrier family 35 member B1)
- SMOX (spermine oxidase)
- SORBS3 (sorbin and SH3 domain containing 3)
- SPG11 (SPG11 vesicle trafficking associated, spatacsin)
- SRA1 (steroid receptor RNA activator 1)
- STAP1 (signal transducing adaptor family member 1)
- STAT5B (signal transducer and activator of transcription 5B)
- STIM2 (stromal interaction molecule 2)
- SURF4 (surfeit 4)
- TBC1D22A (TBC1 domain family member 22A)
- TBP (TATA-box binding protein)
- TMBIM1 (transmembrane BAX inhibitor motif containing 1)
- TRAPPC2 (trafficking protein particle complex subunit 2)
- TSLIG1 (tRNA splicing ligase complex subunit 1)
- TXNDC5 (thioredoxin domain containing 5)
- UBALD2 (UBA like domain containing 2)
- UBAP2 (ubiquitin associated protein 2)
- UFC1 (ubiquitin-fold modifier conjugating enzyme 1)
- YARS1 (tyrosyl-tRNA synthetase 1)
- ZC3H12B (zinc finger CCCH-type containing 12B)
- ZMPSTE24 (zinc metallopeptidase STE24)
- ZNF768 (zinc finger protein 768)

Study: PMC3728595
